Organism: Xenopus laevis
Source: Alliance of Genome Resources disease annotations
Evidence codes: IEA electronic annotation

Associated genes (2):
- wars1.L (tryptophanyl-tRNA synthetase 1 L homeolog): implicated via orthology, IEA based on WARS1 (Hsa)
- wars1.S (tryptophanyl-tRNA synthetase 1 S homeolog): implicated via orthology, IEA based on WARS1 (Hsa)

Disease: autosomal dominant distal hereditary motor neuronopathy 9
An autosomal domiant distal hereditary motor neuronopathy that is characterized by juvenile onset of slowly progressive distal muscle weakness and atrophy affecting both the lower and upper limbs that has material basis in heterozygous mutation in the WARS gene on 14q32.2.
Identifier: DOID:0111212
Synonyms: DHMN9; distal hereditary motor neuronopathy type 9; distal hereditary motor neuronopathy type IX; distal hereditary motor neuropathy type IX; HMN9; HMND9
Parent terms: is a autosomal dominant distal hereditary motor neuronopathy
